# Apoptosis

Organism: Danio rerio
Source: FishEnrichr library KEGG 2019
Set type: genes taking part in a curated pathway

Genes (161):
actb1, actb2, aifm1, akt1, akt2, akt2l, akt3a, akt3b, apaf1, atf4a, atf4b, atm, badb, baxa, bcl2a, bcl2b, bcl2l1, bcl2l11, bida, birc2, birc5a, birc5b, capn1, capn1a, capn1b,
capn2a, capn2b, capn2l, casp10, casp2, casp3a, casp3b, casp6a, casp7, casp8, casp9, cflara, chuk, csf2rb, ctsba, ctsbb, ctsc, ctsd, ctsf, ctsh, ctsk, ctsl.1, ctsla, ctslb, ctso,
ctss1, ctss2.1, ctss2.2, ctsz, cycsb, dab2ipa, dab2ipb, daxx, dffa, dffb, diabloa, eif2ak3, eif2s1b, endog, ern2, fadd, fas, faslg, fosaa, fosab, gadd45aa, gadd45ab, gadd45ba, gadd45bb, gadd45ga,
gzm3, gzm3.3, hdr, hrasa, hrasb, htra2-14, htra2-7, ikbkb, ikbkg, itpr1a, itpr1b, itpr2, itpr3, jun, kras, lmna, lmnb1, lmnb2, lmnl3, map2k1, map2k2a, map2k2b, map3k14a, map3k5, mapk1,
mapk10, mapk3, mapk8a, mapk8b, mapk9, mcl1a, napsa, nfkb1, nfkbiaa, nfkbiab, ngfb, nras, ntrk1, parp1, parp2, parp3, parp4, pdpk1b, pidd1, pik3ca, pik3cb, pik3cd, pik3r1, pik3r2, pik3r3b,
pmaip1, prf1.1, ptpn13, raf1a, raf1b, rela, ripk1l, septin4a, septin4b, si:ch211-153j24.3, si:ch211-1i11.3, si:ch211-202f3.3, si:dkeyp-50d11.2, sptan1, tnfa, tnfrsf1a, tnfsf10, tp53, tradd, traf1, traf2a, traf2b, tuba1a, tuba1b, tuba1c,
tuba2, tuba4l, tuba5, tuba7l, tuba8l2, tuba8l3, tuba8l4, xiap, zgc:123298, zgc:153993, zgc:55558
